Organism: Xenopus tropicalis
Source: Gene Ontology annotations
Aspect: biological process
Evidence codes: IBA biological aspect of ancestor; IEA electronic annotation

Genes annotated directly (2):
- ints8 (integrator complex subunit 8): acts upstream of or within, IEA | involved in, IBA
- ints9 (integrator complex subunit 9): acts upstream of or within, IEA | involved in, IBA

Genes annotated directly: involved in, IBA (7):
- ints7 (integrator complex subunit 7)
- ints5 (integrator complex subunit 5)
- toe1 (target of EGR1, exonuclease)
- ints6 (integrator complex subunit 6)
- ints6l (integrator complex subunit 6 like)
- ints12 (integrator complex subunit 12)
- ints2 (integrator complex subunit 2)

Further genes annotated to more specific terms (11):
exosc2, exosc3, exosc4, exosc5, exosc6, exosc7, exosc8, exosc9, gcnt4, ints1, usb1

GO term: snRNA 3'-end processing
Any process involved in forming the mature 3' end of an snRNA molecule.
Identifier: GO:0034472
Synonyms: snRNA 3' end processing
Parent terms: is a snRNA processing; is a RNA 3'-end processing
Child terms with annotated genes: U1 snRNA 3'-end processing (3); U2 snRNA 3'-end processing (2); U4 snRNA 3'-end processing (8); U5 snRNA 3'-end processing (3); U6 snRNA 3'-end processing (1)
